Organism: Homo sapiens
Source: ChEA3 tissue library, prostate
Content: genes co-expressed with the factor in samples of this tissue

Co-expressed genes (300):
CDC14A, FMO5, PAFAH2, FBXO42, DNAJC16, RBMXL1, SYDE2, S100PBP, EVI5, CLCN6, DNAI4, SEPTIN14, DCDC2B, TTLL7, RNPC3, CEPT1, DDI2, FGGY, CSMD2, MACO1, FPGT-TNNI3K, SLC30A7, SPAG17, TRIM62, RP11-486B10.4,
SGIP1, TM2D1, RHD, RSRP1, ZBTB40, MASP2, EPS15, ZFP69, HMGB3P9, OTUD3, STPG1, TSSK3, C1orf87, EFCAB7, BNIP3P37, SLC35E2A, BCAS2P2, AKR7L, ST8SIA6, GOLGA2P11, TTC39A, ANGPTL7, SLC16A4, DHDDS, PHTF1,
SLC5A9, ZMYM6, USP48, AGMAT, FOXJ3, RPL5P4, ZSWIM5, HP1BP3, GDAP2, GPBP1L1, RP11-201O14.1, RAB42, RSPO1, RP11-730A19.5, RP11-386I23.1, CASP9, SLFNL1, BCL2L15, RP11-767N6.2, RPS15AP10, RP11-345P4.6, GCSAML, PLA2G5, HNRNPA1P68, LEPR,
MDS2, MCOLN2, OPRD1, TESK2, LURAP1, KCNA2, SLC35A3, SPATA1, RP4-633I8.3, ZNF436, SLC2A3P2, NBPF3, MORN1, OSBPL9, LIN28A, BMP8A, RPL21P135, LEPROT, KCNA3, PPM1J, PTPN22, TMEM167B, TMEM236, DYNLT4, PYHIN1,
RP11-182I10.2, ZYG11A, AL365202.1, NOTCH2, ST7L, RP4-728D4.3, SLC35D1, ADH7, FAM229A, RWDD3, SNIP1, AC000367.1, AMIGO1, AMY2B, SYT6, RP11-275F13.3, RP11-58A11.2, SLC1A7, CCDC17, MIER1, SLC30A2, ERICH3, PANO1, EYA3, EFCAB14,
IFNLR1, PDIK1L, RP4-593M8.1, CROCCP3, PTBP2, MYSM1, AC008914.1, SPATA6, MTF2, PLA2G2D, TMCO4, TMA16P2, DRAXIN, SLC24A2, ZFYVE9, ESRRG, UBE2V2P4, PLPPR4, RP5-1052I5.2, MAN1C1, MAGI3, TNFRSF9, ST8SIA5, MCOLN3, CIMAP3,
UBXN10, RP11-486G15.1, SYPL2, EIF2S2P5, GMEB1, RSBN1, NPPA, TRIM33, RBM15, RP11-231P20.2, ARMH1, MKNK1, EEIG2, AJAP1, AC090154.1, CTRC, KCND3, CA6, CFAP276, SLC22A15, SRARP, TEX35, FAM110D, TAL1, GJA9,
OTUD6A, COL24A1, TLCD4-RWDD3, RP1-283E3.4, DPYD, FAM76A, RP11-490K7.4, PALMD, AK5, MOGAT3, DENND2D, CD101, BSDC1, ZYG11B, RP11-570L14.1, CFAP107, TCEANC2, CHRM5, IARS2P1, USP24, VWA5B1, KAZN, GFI1, SLC25A34, ST3GAL3,
CPLANE2, CCDC163, ERMAP, MTOR, DIRAS3, NANOGP1, SH3GLB1, ST6GALNAC3, BTBD8, IL23R, PRORY, GBP5, GPR61, ADORA3, RPS15AP6, CFAP57, IQCC, FAAHP1, RAVER2, MOB3C, MAS1, CMPK1, S1PR1, LDLRAP1, PODNL1,
TEX38, CELA2A, RAB3B, WNT4, RP11-157K17.5, SLC1A2, TMEM213, RP11-44F14.1, CYP4Z1, MTMR9LP, ANGPTL3, TMEM234, SPATA21, HMGCL, TSEN15P2, RP4-740C4.5, CCL16, SHISAL2A, TTC34, RP11-201O14.2, EVA1B, SLC66A1, RP11-255B23.1, NPHP4, ZNF326,
RHBG, RP4-635E18.9, PHACTR4, CIROZ, APOC1P1, RPL23AP17, AZIN2, PITHD1, SMIM1, ANKRD13C-DT, RP11-229P13.2, ZFP69B, RGR, FPGT, PPIEL, ELOCP19, TRMT13, SRSF10, RP11-454F8.2, SF3A3P1, MTCO2P12, RP11-465B22.3, STXBP3, TNNI3K, CCDC28B,
FAM167B, FMO6P, OXCT2, NBPF25P, F2RL3, RHCE, YIPF1, CC2D1B, HSD3BP5, FBXO48, RP1-134O19.3, RP11-182I10.1, FTH1P1, RBP7, RP11-395G17.1, AC024067.1, PHB1P12, KYAT3, C1orf162, NECAP2, RP3-476K8.4, SHE, DMAP1, AC008759.1, RP5-864K19.6

Transcription factor: ZNF697 (zinc finger protein 697)
